Mowat-Wilson syndrome
Homo sapiens, DisGeNET, all sources

UMLS: C1856113
Class: Disease or Syndrome

Score 0.3 or more (1):
- ZEB2 (zinc finger E-box binding homeobox 2)

Score below 0.1, mostly text-mined (9):
GEMIN2, SCAF11, NHERF2, ARSD, HOXA6, MEF2C, SOX10, PHOX2B, POGZ
